Microtus umbrosus: curated Gene Ontology annotations
Source: UniProt-GOA
Evidence codes: ISS sequence or structural similarity

mitochondrial inner membrane (cellular component, GO:0005743)
- MT-CYB (Cytochrome b): located in, ISS
